Set: Positive Regulation of Wound Healing (GO:0090303)
Species: Homo sapiens
Database: Enrichr library GO Biological Process 2026
Set type: genes annotated to a Gene Ontology biological process
Resource: http://www.geneontology.org/

Genes (46):
SERPINE1 ACTG1 XBP1 ST3GAL4 DUOX1 ADRA2A F2R VTN KANK1 HTN3 ITGB1 DUOX2 APOH DMTN RREB1 PTK2 ENPP4 F2 CLEC7A EMILIN1 FERMT2 SMOC2 HBEGF TMEM97 ARFGEF1
MTOR MYLK REG3G CLDN4 DSC2 TINCR REG3A PRKCE HTN1 FERMT1 CLDN1 INSL3 VEGFB FOXC2 CLDN3 HPSE HRAS F12 OCLN ANXA1 OPN5
